# regulation of ketone biosynthetic process

Organism: Bos taurus
Source: Gene Ontology annotations
Aspect: biological process
Evidence codes: ISS sequence or structural similarity

Any process that modulates the frequency, rate or extent of the chemical reactions and pathways resulting in the formation of a ketone, carried out by individual cells.

Genes annotated directly (1):
- SIRT5 (sirtuin 5): involved in, ISS

Further genes annotated to more specific terms (15):
- ADCK2 (aarF domain containing kinase 2)
- BGLAP (bone gamma-carboxyglutamate protein)
- BMP5 (bone morphogenetic protein 5)
- BMP6 (bone morphogenetic protein 6)
- CLCN2 (chloride voltage-gated channel 2)
- CSN1S1 (casein alpha s1)
- DGKQ (diacylglycerol kinase theta)
- DKK3 (dickkopf WNT signaling pathway inhibitor 3)
- EGR1 (early growth response 1)
- FANCD2OS (FANCD2 opposite strand)
- GPRC6A (G protein-coupled receptor class C group 6 member A)
- LOC100126230 (JY-1)
- PPTC7 (protein phosphatase targeting COQ7)
- SPSB1 (splA/ryanodine receptor domain and SOCS box containing 1)
- WNT4 (Wnt family member 4)

Identifier: GO:0010566
Parent terms: is a regulation of biosynthetic process; is a regulation of ketone metabolic process; is a regulation of small molecule metabolic process
Regulates: regulates ketone biosynthetic process
Child terms with annotated genes: regulation of ubiquinone biosynthetic process (2); regulation of aldosterone biosynthetic process (5); regulation of androst-4-ene-3,17-dione biosynthetic process (1); regulation of cortisol biosynthetic process (5); regulation of progesterone biosynthetic process (4); regulation of testosterone biosynthetic process (4)
